late stomodeal invagination
Drosophila melanogaster, Alliance of Genome Resources curated wild-type expression

Stomodeal invagination in its later phase of growth during stages 11-12 as it extends caudally (Campos-Ortega and Hartenstein, 1997).

Identifier: FBbt:00005252
Synonyms: stomodeal invagination late
Parent terms: is a stomodeal invagination; part of late extended germ band embryo
Child terms with annotated genes: esophagus primordium (15); frontal ganglion primordium (1); proventriculus inner layer primordium (1)

Genes expressed here (1):
- aPKC (atypical protein kinase C): (embryonic stage 14, immunohistochemistry) PMID:10995441; (embryonic stage 13, immunohistochemistry) PMID:10995441; 1 more

Further genes annotated to more specific terms (17):
dmrt99B ab croc Sarm GstD1 Poxm CG16959 nyo mav knrl bab2 GlcAT-I lqfR kni dysf Syp mey
